Disease: epilepsy, familial adult myoclonic, 5
Species: Homo sapiens
Database: GenCC gene-disease validity submissions
Identifier: MONDO:0014167

Genes (1):
- CNTN2 (contactin 2): limited (autosomal recessive, Ambry Genetics); strong (autosomal recessive, Labcorp Genetics (formerly Invitae)) PMID:11178983 PMID:12975355
